microRNA set: C9orf139
Species: Homo sapiens
Database: miEAA, miRTarBase mature

microRNAs (16):
- hsa-miR-3189-3p
- hsa-miR-8080
- hsa-miR-5002-5p
- hsa-miR-496
- hsa-miR-6727-3p
- hsa-miR-1976
- hsa-miR-3913-5p
- hsa-miR-4722-3p
- hsa-miR-450a-1-3p
- hsa-miR-4740-3p
- hsa-miR-6778-3p
- hsa-miR-887-5p
- hsa-miR-6747-3p
- hsa-miR-6513-5p
- hsa-miR-6863
- hsa-miR-3122
